# LINC00159

Organism: Homo sapiens
Source: Enrichr library lncHUB lncRNA Co-Expression
Set type: genes whose expression correlates most with the named gene across public RNA-seq samples
Resource: https://amp.pharm.mssm.edu/lnchub/

Genes (100):
AANAT ABCA4 AMELY AMPD2 BAD BRICD5 BUB1B C12orf57 CCNO CDH24 CDY2A CUEDC2 DPCD EMC9 EPHA8 EYA2 FHIT GALNT16 GNB3 GP1BB GPBAR1 GPR137 GPR61 GRP HAND1
HDGFL2 HTR2C IFI27L1 IFT43 IQSEC3 KAZALD1 KCNA5 KCNH2 KCNH5 KLHL22 LGI1 LMX1A MBD3 MCRIP1 MDK MFRP MSGN1 MSI1 MYL7 NAA38 NAT14 NDUFA11 NENF NPPB NRN1L
OCRL OR7A10 OTX2 P2RY11 PDCD6 PDE6A PDE6H PDZD7 PHPT1 PLD5 PNKP POMC PRAF2 PRND PTOV1 R3HCC1 RAB33A RAMP1 RANGRF RASD2 RASL11B RBM10 RBP1 RD3 RD3L
RGS7BP RNASEH2C RNF25 SAMD11 SEMA6C SLC13A4 SLC18A3 SOX17 SRRM5 ST3GAL3 SUGP1 TACR3 TAFA1 TMEM132A TMEM9 TNNT2 TRIM77 TRPM3 TTR VAT1L ZBTB17 ZNF205 ZNF358 ZNF428 ZSWIM2
